Organism: Homo sapiens
Source: Enrichr library PFOCR Pathways 2023
Set type: genes read from a pathway figure of a published paper
Resource: https://pfocr.wikipathways.org/

Genes (14):
CIT, EDA, FH, FLNB, G6PD, G6PDX, GAPDH, GAPDH-PS15, HBD, MAL, NIFK, PHB1, PTS, SDHB

Gene list: PMC3416387 F5
Study: PMC3416387
